Phenotype: decreased rate of endocytosis during vegetative growth
Species: Schizosaccharomyces pombe
Database: PomBase single-locus phenotype annotations
Description: A cellular process phenotype observed in the vegetative growth phase of the life cycle in which the rate, or speed, of endocytosis is decreased. A phenotype may affect endocytosis of all cargoes, or of specific cargo such as a particular protein.
Identifier: FYPO:0000423
Synonyms: decreased rate of actin-mediated endocytosis during vegetative growth; reduced rate of endocytosis during vegetative growth
Parent terms: is a abnormal endocytosis during vegetative growth

Genes whose perturbation gives this phenotype (2):
- asp1 (inositol hexakisphosphate kinase/inositol pyrophosphate synthase): asp1-delta1 (partial_amino_acid_deletion, Knockdown, microscopy) PMID:10388810
- vps901 (guanine nucleotide exchange factor Vps901): vps901delta (deletion, microscopy) PMID:22484924
